HOXC11 (homeobox C11)
Homo sapiens, ChEA3 tissue library, lymphatic

Content: genes co-expressed with the factor in samples of this tissue

Co-expressed genes (300):
HOXC4, DCAF13P1, ENTREP2, DUSP8P2, MC4R, RP1-20I3.3, CT45A3, ATP8A2P1, FAM163B, AC013403.13, MGARP, DMP1, CT45A5, MTCL1P1, RP11-122L4.2, CTNNA2, TCF24, ZSCAN5B, CT45A10, PES1P2, SLC10A3, RP11-680E19.2, TBL1YP1, ROBO2, CCL17,
RP11-1137G4.4, CTAG2, PTPN5, MGAT2P2, DUSP8P1, MOB3C, GNG8, SMCP, IL13RA2, MACROD2, CTSLP2, AICDA, CA10, MGAT2P1, HRH3, VN1R53P, ALOX15, RP11-64C12.3, BARX2, SCN4A, TSPAN11, BRINP3, DUX4L27, FBP2, PSKH2,
LCE1E, PLK5, RPL9P28, CTB-52I2.3, AC008694.2, NTN1, SERPINB10, GNA12, TBC1D3P1, CCDC54, FRMPD3, GSTM2, PCDH15, OVOS2P, ERICH2, AF277315.13, COL24A1, AMH, TEX29, TMEM132B, RPS18P13, ISYNA1, CTPS2, ACTL8, KREMEN2,
IGHV1-12, TMPRSS11A, TARS2, LCE1C, LRGUK, SEC61G, SDR16C5, UTP3, UQCRH, ESPNL, RP11-83M16.3, WEE1, COL26A1, RP11-1137G4.5, RP11-399E6.2, ADAM2, MAGEA4, HOMER2P2, CETN2, FCER2, PNCK, AGAP9, HOXC10, RASL10A, HOXC6,
TBC1D3P2, FABP6, TCEAL1, STXBP6, ATP5PO, SH3BGR, BPNT1, RP11-252A24.8, SNX8, TCEAL7, DEF8, OSR2, RP11-766F14.2, ACTA2, HAPLN2, HSPB2-C11orf52, DSTN, HOXC9, FTLP15, LNP1, TPM2, FXYD1, COXFA4, HSPB2, RP13-585F24.1,
PSMC1P5, CSRP1, CT45A1, MAGEB6, RASL12, FAP, IL17B, TAGLN, TENT5B, RAB9B, MAP3K7CL, CTD-2342I9.1, SGCA, TAS2R2, SH3BGRL, NXPH3, TMEM35A, CASQ2, MYL9, USP2, GSTM3, PDLIM3, MYADML2, HSPB3, SMIM10,
PLN, PPP1R14A, MRPL33, CNN1, RP11-468N14.1, B3GNT5, PHYHIP, PLA2G5, DES, CRTAP, RP11-20D14.4, GAS6, UBL4A, WNK2, MDH1, CCN5, GSC, DBNDD2, RERG, PTPRT, RP11-44F21.4, ARL2, LAGE3, TCEAL4, SELENOM,
RP11-532L16.1, DNAJC5B, ZIC4, DCAF12L2, IL13RA1, MFAP4, COPZ2, LMO3, C1orf54, NRN1, TMOD1, PRKRIP1, TCEAL3, SBSPON, EN1, RP11-399L7.3, TRPC4, LHFPL3, DMRT3, CDRT15P2, RHEBP2, LSM8, PKD2, FABP3, RP11-366M4.8,
PPY2P, DAB1, ZIC1, PLAAT1, RPS3AP42, FMOD, BAG2, RRAD, GINM1, IGFBP6, EDIL3, MXRA8, LHFPL6, GLT8D2, PPIAL4C, GSTA3, CTSK, S100A13, ADAP1, P2RX6P, RP11-834C11.12, TMEM100, ANGPTL1, BTC, RPE65,
KIAA1549L, HMGCLL1, SH2B2, CRYAB, ENPP3, DNM1P49, HLA-DRB5, HIGD1AP11, SLC26A10P, LIX1, TNFRSF8, SMOC2, GRHPR, SOD3, RAB35, PDZRN4, RP11-309L24.6, KCNMB1, SLC25A4, C1GALT1C1L, SLC25A27, FUNDC2, ATP1A2, SOX15, SCRG1,
DOK5, UGT2B29P, NEXN, NDUFS4, AKT1S1, GRP, RAB15, ANKRD29, NMNAT2, HOXC8, AC090954.5, TMEM47, NDN, HRCT1, TBC1D3E, DNAJB5, PDGFC, RP11-434D2.9, LEFTY2, NDUFA1, CAP2, SPEG, TBCD, ESD, RP11-481H12.1,
LGALS3, PPDPFL, COX6CP2, C1QTNF2, ATP5PF, RPL9P31, KANK2, SELENOW, SHOX2, ACTG2, RSPO3, MUSTN1, APCDD1, ATRAID, RIPPLY2, CPE, ZNF511, OLFML3, IL33, ATP5ME, GPNMB, CFL2, AC003682.17, GDF3, LMOD1
